Organism: Homo sapiens
Source: DSigDB
Evidence: ChEMBL activity

Targets (7):
- ALDH1A1 (aldehyde dehydrogenase 1 family member A1): Potency 17782.8 nM; Potency 14125.4 nM
- CBX1 (chromobox 1): Potency 12589.3 nM
- EHMT2 (euchromatic histone lysine methyltransferase 2): Potency 14125.4 nM; Potency 2119.2 nM
- KAT2A (lysine acetyltransferase 2A): Potency 11220.2 nM
- MAPT (microtubule associated protein tau): Potency 15848.9 nM; Potency 17782.8 nM; Potency 12589.3 nM
- PRKCD (protein kinase C delta)
- RHOA (ras homolog family member A)

Compound: rottlerin
